# benzodiazepine receptor activity

Organism: Mus musculus
Source: Gene Ontology annotations
Aspect: molecular function
Evidence codes: IEA electronic annotation; ISO sequence orthology; ISS sequence or structural similarity; NAS non-traceable author statement

Combining with benzodiazepines, a class of drugs with hypnotic, anxiolytic, anticonvulsive, amnestic and myorelaxant properties, to initiate a change in cell activity.

Genes annotated directly (3):
- Gabra2 (gamma-aminobutyric acid type A receptor subunit alpha 2): enables, IEA; ISO
- Gabra6 (gamma-aminobutyric acid type A receptor subunit alpha 6): contributes to, ISO
- Tspo (translocator protein): enables, ISO; IEA

Complexes and other annotated entities (2):
- GABA-A receptor, alpha4-beta2-delta: enables, ISS
- GABA-A receptor, alpha6-beta3-gamma2: enables, NAS PMID:34417930

Identifier: GO:0008503
Parent terms: is a neurotransmitter receptor activity
